Gene set: New mitotic spindle pole body
Species: Homo sapiens
Database: Enrichr library Jensen COMPARTMENTS
Set type: proteins located in a subcellular compartment
Resource: http://compartments.jensenlab.org/

Genes (13):
- AMT (aminomethyltransferase)
- CDC14A (cell division cycle 14A)
- CDC5L (cell division cycle 5 like)
- CDK1 (cyclin dependent kinase 1)
- CETN3 (centrin 3)
- IDS (iduronate 2-sulfatase)
- INCENP (inner centromere protein)
- PLK1 (polo like kinase 1)
- SFI1 (SFI1 centrin binding protein)
- TUBGCP2 (tubulin gamma complex component 2)
- TUBGCP3 (tubulin gamma complex component 3)
- UBQLN1 (ubiquilin 1)
- UBQLN2 (ubiquilin 2)
